# Arginine methyltransferases (PRMT)

Organism: Homo sapiens
Source: HGNC gene groups

This group is currently identical to the 7BS protein arginine methyltransferases

Members (11):
CARM1, METTL23, NDUFAF7, PRMT1, PRMT2, PRMT3, PRMT5, PRMT6, PRMT7, PRMT8, PRMT9

Identifier: HGNC group 3366
Parent terms: subgroup of Protein methyltransferases
